Organism: Homo sapiens
Source: miEAA, miRWalk GO mature

microRNAs (13):
- hsa-miR-10a-5p
- hsa-miR-124-3p
- hsa-miR-132-3p
- hsa-miR-146b-5p
- hsa-miR-155-5p
- hsa-miR-181a-5p
- hsa-miR-26b-5p
- hsa-miR-30a-5p
- hsa-miR-30c-5p
- hsa-miR-335-5p
- hsa-miR-338-3p
- hsa-miR-449c-5p
- hsa-miR-7-5p

microRNA set: GO0019369 arachidonic acid metabolic process
